intermediate-density lipoprotein particle clearance
Homo sapiens, Gene Ontology annotations

The process in which a intermediate-density lipoprotein particle is removed from the blood via receptor-mediated endocytosis and its constituent parts degraded.

Identifier: GO:0071831
Synonyms: IDL clearance
Parent terms: is a triglyceride-rich lipoprotein particle clearance
Aspect: biological process
Evidence codes: IDA direct assay

Genes annotated directly (1):
- APOE (apolipoprotein E): involved in, IDA PMID:1917954
